meiotic recombination checkpoint (GO:0051598)
Saccharomyces cerevisiae, YeastEnrichr library GO Biological Process 2018

Set type: genes annotated to a Gene Ontology biological process

Genes (9):
- DDC1 (Ddc1p)
- DOT1 (histone methyltransferase DOT1)
- FPR3 (peptidylprolyl isomerase FPR3)
- HOP1 (Hop1p)
- MEK1 (serine/threonine protein kinase MEK1)
- PCH2 (Pch2p)
- PPH3 (phosphoprotein phosphatase PP4 catalytic subunit PPH3)
- PSY2 (Psy2p)
- RED1 (Red1p)
